Organism: Homo sapiens
Source: Orphanet rare diseases and associated genes

Associated genes (2):
- AMER1 (APC membrane recruitment protein 1): disease-causing germline mutation(s), PMID:19079258
- CTNNB1 (catenin beta 1): disease-causing germline mutation(s) (gain of function), PMID:38173341

Disease: Osteopathia striata-cranial sclerosis syndrome
Osteopathia striata with cranial sclerosis (OS-CS) is a bone dysplasia characterized by longitudinal striations of the metaphyses of the long bones, sclerosis of the craniofacial bones, macrocephaly, cleft palate and hearing loss.
Identifier: ORPHA:2780
Parent terms: is a Cranial malformation; is a Osteopetrosis and related disorders; is a Rare syndromic intellectual disability without multiple congenital anomalies/dysmorphic syndrome; is a Genetic cranial malformation
